GO term: positive regulation of mast cell activation involved in immune response
Species: Macaca mulatta
Database: Gene Ontology annotations
Description: Any process that activates or increases the frequency, rate, or extent of mast cell activation as part of an immune response.
Identifier: GO:0033008
Parent terms: is a positive regulation of immune effector process; is a positive regulation of mast cell activation; is a positive regulation of immune response
Regulates: positively regulates mast cell activation involved in immune response
Aspect: biological process
Evidence codes: IEA electronic annotation

Genes annotated directly (1):
- SPHK2 (sphingosine kinase 2): involved in, IEA
